Organism: Homo sapiens
Source: ChEA3 tissue library, endocrine glands
Content: genes co-expressed with the factor in samples of this tissue

Co-expressed genes (300):
OR7E128P RP11-366M4.11 ZNF25 TMEM31 MPRIPP1 RS1 RP4-730K3.3 DBIL5P TRIM60P14 REG4 TRIM15 DYNLL1P1 AL049758.2 SNRPCP9 RP1-39G22.4 SNRPCP10 RCC2P8 DASS-312M4.10 KCTD9P4 CTC-518B2.8 AC018696.1 RP1-182O16.2 ATP5MC2P3 BCL6B GAPDHP45
TAC3 RP11-760D2.10 RP11-309P22.1 OR7C1 NDUFS5P5 MRPL30P1 HNRNPCP9 SHISA3 RP4-675G8.3 HSPD1P16 RP1-232L24.2 ZNF34 C8orf89 MTCO1P19 MYO1A OR7E24 ZNF491 RP1-66C13.4 RP4-604A21.1 CFAP65 RPSAP40 SPRR2B ZC2HC1A TPMTP1 CGB2
AC092580.1 CYMP COX5BP6 RAB39B RP11-757G14.3 OR4C4P YY2 RP11-325E14.2 KHDC1P1 RP11-211A18.1 RP11-1082L8.1 MTND2P24 RP11-1267H10.2 MTND5P8 OR7D1P BLOC1S2P1 SPINT4 MORF4L2P1 RPL12P17 FABP1 RPL19P11 AC243734.1 AE000660.4 OR52P1 RP11-586K12.13
RP11-718L23.1 KNOP1P5 CH17-262O2.1 UFSP1 RP11-546B8.3 SESN1 RP11-807H22.5 EIF2S3B ARL1 RPL7L1P10 RP11-1042B17.1 THAP12P9 RP11-147K6.2 GAST FAM133CP RP11-169K19.1 AP000357.4 ZNF354A KCTD15 PSORS1C2 CDK2AP2P1 MPPED1 SLC25A6P2 PARS2 SLC25A5P8
NOP56P1 SATL1 FBXL9P FAM90A1 STK24P1 SLC25A5P2 ZNF565 HBZP1 RP11-230C9.1 DKKL1 RPL12P35 AC005262.4 LA16C-60G3.6 SLC9A8 HAUS6P1 BTF3P12 RP11-574M7.1 RPL12P21 FAR2P4 AC159540.14 TMEM81 MRPL53P1 HS6ST1P1 TSHZ1 CNN2P6
PLPP6 MSH2 COPB2 AWAT2 HMGB1P31 TUBAP1 ZNF763 SLC6A5 ZDHHC6 PLAAT5 SMYD5 MTND4P10 TMCC1 SEPTIN2 MPND MSTO2P KATNBL1P6 ZSCAN12P1 RP3-375P9.2 EBAG9 ZNF663P GGACT PLAC8L1 OCIAD1 AC114812.5
HMGN1P18 MOCS1 CLYBL FAM120B TATDN2 PEF1 BTD KIAA0753 EMC2 RP11-1084A12.1 FRMD8 RP4-614C10.3 MCAT RP11-454P7.3 GPR37 ZNF230 H2BP6 AKAP1 GDI2P1 AKR1B10P2 MTND5P29 UBP1 MAGEC1 CEACAM3 UNK
SRP72P1 SP6 RAB4A C14orf93 ITLN1 RPN2 KLHL18 SLITRK3 MAGEB3 CH17-264B6.4 RNF113A SEPTIN10 TMEM9B KRT8P20 MTCH2 RTL4 AIFM2 SLC1A7 MAP3K7 ALG5 PAK6 GZMM NUTF2P6 CEMP1 SELENOF
AZI2 GAPDHP31 NUS1P1 MEIS3P2 KLK9 LIPT2 RP11-452G18.1 ALPG COG6 FAM218A DHDH NCCRP1 TOMM70 PLEKHG1 TM9SF2 GOLGA8H CEP120 ECHDC1 MTND2P38 TMEM37 TNPO1P3 PPP1R8 PPA1 ATXN7L3B PEX7
PCMT1 XPA AHRR ZFR KLK6 EPM2AIP1 KLHL9 RP11-763B22.7 AC006538.4 GDI2 RP11-529A4.7 USP14 SACM1L FAM86HP URI1 GPD1L ANP32CP TCF12 NR2C1 KIAA1586 ZNF132 NCSTN DDIT3 ZNF597 MED29
VPS26B MICU2 GANAB HDHD2 RPS2P2 SEC63 TOP2B DARS2 AGTR2 TMX2 MARF1 AC145212.1 WDR82 GNRH2 EIF4EP2 TMX4 RAB14 PI4KB DUXA RP11-333A23.1 RBM15B TOP3BP1 KLHL12 MANEA UXS1
MBL2 ZMPSTE24 SARS2 MEN1 LTBP1 DNAJC14 RP13-228J13.5 PNMA5 COL4A5 LMO2 SYNCRIP MCCC2 XYLT1 SRSF12 STK16 LARP1 BCL9 NBN FAM8A1 COPZ1 SMG7 OR7E117P USP47 PAFAH1B1 BRINP1

Transcription factor: JRKL (JRK like)
